# colon cancer

Organism: Rattus norvegicus
Source: Rat Genome Database disease ontology annotations
Further genes annotated only to more specific terms: 3063
Evidence codes: IAGP association of genotype and phenotype; IDA direct assay; IEP expression pattern; ISO sequence orthology

A colorectal cancer that is located in the colon.

Genes annotated directly (173):
- Acer3: severity, ISO PMID:26938296
- Actn2: ISO from ClinVar PMID:24033266
- Actr1a (actin related protein 1A): ISO PMID:26422100
- Acvr2a: ISO PMID:14988818
- Ada: ISO PMID:15820509 | susceptibility, ISO PMID:20590444
- Akt1: ISO PMID:31932471 | severity, ISO PMID:31932471 | treatment, IEP PMID:33360052
- Akt3: treatment, ISO PMID:20811704
- Aldh18a1: ISO from ClinVar PMID:28492532
- Apaf1: treatment, IEP PMID:22369161
- Apc: IAGP PMID:19694754; ISO from ClinVar PMID:10713886
- Apc<m1Kyo>: IAGP PMID:19694754
- Apobec1: IEP PMID:12020819
- Arid1a: treatment, ISO PMID:26069190
- Atg101: disease progression, ISO PMID:34315829
- Atm: ISO from ClinVar PMID:25741868
- Atr (ATR checkpoint kinase): ISO from ClinVar PMID:25741868 | disease progression, ISO PMID:17879369
- Aurka: ISO from ClinVar PMID:25741868
- Axin1: treatment, IEP PMID:28032729
- Axin2: ISO from ClinVar PMID:15042511
- Azgp1: severity, ISO PMID:25561225
- Bad (BCL2-associated agonist of cell death): treatment, IDA PMID:21214291
- Bcl2: treatment, IDA PMID:21214291
- Bik (BCL2-interacting killer): treatment, ISO PMID:17636408
- Birc3: disease progression, ISO PMID:22751125
- Blm: ISO from ClinVar PMID:17576681
- Bmpr1a: ISO from ClinVar PMID:26845104
- Brca1: disease progression, ISO PMID:33583275 | susceptibility, ISO PMID:7907678
- Brca2: ISO from ClinVar PMID:11802209
- Brd4: ISO PMID:22120039
- Cacnb2: ISO from ClinVar
- Calr: ameliorates, ISO PMID:17187072; ISO PMID:20480531 | treatment, ISO PMID:19256344; ISO PMID:19881547; ISO PMID:29573475
- Capn3: ISO from ClinVar PMID:15221789
- Casp3: ISO PMID:23979166 | disease progression, ISO PMID:17805550
- Casp7: disease progression, ISO PMID:23979166
- Ccl2: IEP PMID:21268133
- Ccl3 (C-C motif chemokine ligand 3): IEP PMID:21268133
- Ccnd2: IEP PMID:15059925
- Ccng2: ISO PMID:27982046
- Cd274: treatment, ISO PMID:28424330
- Cdh1 (cadherin 1): ISO from ClinVar PMID:25741868
- Cdkn2a: ISO from ClinVar PMID:10070944
- Chaf1a: ISO PMID:24845563 | disease progression, ISO PMID:24845563
- Chek2: ISO from ClinVar PMID:10617473
- Chka: IEP PMID:10622531
- Chuk: ISO PMID:16774932
- Col6a3: ISO PMID:32245981
- Cpt2: ISO from ClinVar PMID:10090476
- Cripto: treatment, ISO PMID:15173016
- Crp: IEP PMID:23008118
- Csnk1d: ISO PMID:33754069
- Csnk1e: ISO PMID:33754069
- Cyp24a1: ISO PMID:16180015 | susceptibility, ISO PMID:19706847; ISO PMID:28811712; ISO PMID:31740231
- Cyp2e1: treatment, IEP PMID:30720227
- Cysltr1: ISO PMID:28410235
- Dync1h1: ISO from ClinVar PMID:28492532
- Eftud2: ameliorates, ISO PMID:31278373
- Esr2: IDA PMID:19141699
- Ezh2: disease progression, ISO PMID:19773751
- Fbn2: ISO from ClinVar PMID:28492532
- Fgfr4: treatment, ISO PMID:17599042
- Gpx1 (glutathione peroxidase 1): ISO PMID:21868509 | treatment, ISO PMID:28045589
- Gpx2 (glutathione peroxidase 2): treatment, ISO PMID:28045589
- Gpx3: disease progression, ISO PMID:23221387
- Gpx4 (glutathione peroxidase 4): disease progression, ISO PMID:21868509
- Grem1: ISO from ClinVar PMID:26845104
- Gsk3b: treatment, IEP PMID:22561258
- Hs3st2: ISO PMID:12527896
- Hsp90aa1: ISO PMID:16774932
- Htra1: disease progression, ISO PMID:32218415
- Ikbkb: IEP PMID:20143392
- Il10: ISO PMID:27468578
- Il33: treatment, IEP PMID:31407335
- Il7r: disease progression, ISO PMID:29755661
- Jak2: treatment, IEP PMID:33360052
- Junb: ISO PMID:11751871
- Kdm3a: severity, ISO PMID:19858293
- Kdm5c: ISO PMID:33042830
- Lalba: onset, ISO PMID:25036966
- Lama4: ISO from ClinVar PMID:17576681
- Lcn2: treatment, IEP PMID:20043115
- Lgals3: treatment, IEP PMID:28032729
- Lif: ameliorates, ISO PMID:29899555
- Lrp1b: ISO PMID:28408316
- Map2k3 (mitogen activated protein kinase kinase 3): ISO PMID:24233520
- Map2k7: ISO PMID:32601196
- Mapk1: treatment, IEP PMID:19876598
- Mapk14: susceptibility, ISO PMID:23027623; ISO PMID:23859041
- Mc4r: ISO from ClinVar PMID:18559663
- Mcl1: ameliorates, ISO PMID:29899555
- Mir10a: disease progression, ISO PMID:28211508
- Mir126a: ISO PMID:18663744 | disease progression, ISO PMID:28211508
- Mir126b: ISO PMID:18663744
- Mir136: ISO PMID:28710032 | disease progression, ISO PMID:29339925
- Mir143: disease progression, ISO PMID:32104069
- Mir145: ISO PMID:32104069
- Mir148a: disease progression, ISO PMID:28211508
- Mir151: disease progression, ISO PMID:28211508
- Mir155 (microRNA 155): ISO PMID:26744471; ISO PMID:29552117 | treatment, ISO PMID:29552117
- Mir193a: ameliorates, ISO PMID:28211508 | exacerbates, ISO PMID:30575330
- Mir196a1: disease progression, ISO PMID:28211508
- Mir196b: disease progression, ISO PMID:28211508
- Mir200b: ISO PMID:28211508
- Mir21: ISO PMID:32104069 | disease progression, ISO PMID:27798874
- Mir22: disease progression, ISO PMID:28211508
- Mir30b: disease progression, ISO PMID:28211508
- Mki67: treatment, IEP PMID:33360052
- Mlh1: ISO from ClinVar PMID:08808596 | disease progression, ISO PMID:28411881
- Mmp3: treatment, IEP PMID:20043115
- Morc2: ISO from ClinVar PMID:25741868
- Mre11: susceptibility, ISO PMID:26735576
- Msh2: ISO from ClinVar PMID:12362047 | disease progression, ISO PMID:28411881; ISO PMID:29715107
- Msh6: ISO from ClinVar PMID:10537275
- mt-Nd1: ISO from ClinVar PMID:25741868
- Mtor: treatment, IEP PMID:33360052
- Mtus1: ISO PMID:19956880
- Muc2: IEP PMID:17847023; IEP PMID:20459814
- Mutyh: ISO from ClinVar PMID:15236166
- Mycbp2: disease progression, ISO PMID:30318507
- Myd88: ameliorates, ISO PMID:23184679
- Nanog: treatment, IDA PMID:22641368
- Ncoa6: ISO PMID:10567404
- Nelfcd: ISO PMID:40302325
- Nf1: ISO PMID:15840687
- Nqo1: IDA PMID:19424637
- Nr5a2: ISO PMID:28710032
- Palb2: ISO from ClinVar PMID:21409391
- Pik3r2: ISO PMID:18663744
- Pik3r5: ISO PMID:15123805
- Plcg1: treatment, IEP PMID:7812955
- Plk4: ISO PMID:26439168
- Plod3: ISO from ClinVar PMID:28492532
- Pms2: ISO from ClinVar PMID:17576681
- Pold1: ISO from ClinVar PMID:28492532
- Pole: ISO from ClinVar PMID:25741868
- Pparg: ISO PMID:10394368
- Prkaa1: ISO PMID:20622004
- Pten: ISO from ClinVar PMID:10866302; ISO PMID:21806946; ISO from ClinVar PMID:26845104
- Ptger3 (prostaglandin E receptor 3): IEP PMID:15247185
- Ptgis: exacerbates, ISO PMID:26611322
- Ptpn13: treatment, ISO PMID:29899829
- Ptprt: ISO PMID:20133777 | exacerbates, ISO PMID:27447856
- Rad52: susceptibility, ISO PMID:26735576
- Reg1a (regenerating family member 1 alpha): IEP PMID:2332435
- Rho: ISO from ClinVar
- Rictor: ISO PMID:20226010; ISO PMID:24244675 | severity, ISO PMID:31932471
- Rnaset2: ISO PMID:32197460
- Rnf43: disease progression, ISO PMID:26350900
- Rps6kb1: treatment, IEP PMID:33360052
- Ryr1: ISO from ClinVar PMID:25741868
- Scn11a: ISO from ClinVar PMID:28492532
- Slc7a5: treatment, ISO PMID:19900191
- Slco1b2: disease progression, ISO PMID:25625007
- Smad2: treatment, IEP PMID:33360052
- Smad4: ISO from ClinVar PMID:26845104 | severity, ISO PMID:31932471 | treatment, IEP PMID:33360052
- Smo (smoothened, frizzled class receptor): ISO PMID:23098507
- Socs1: ameliorates, ISO PMID:19469017
- Src: ISO from ClinVar | disease progression, ISO PMID:7678609; ISO PMID:9988270
- Srsf1: ISO PMID:17310252
- Stat3: ameliorates, ISO PMID:29899555 | treatment, IEP PMID:33360052
- Stk11: ISO from ClinVar PMID:25741868
- Tbk1: ISO from ClinVar PMID:25700176
- Tff3: IEP PMID:17847023
- Tgfb1 (transforming growth factor, beta 1): treatment, IEP PMID:33360052
- Tgfb3: disease progression, ISO PMID:18360718
- Tgfbr2 (transforming growth factor, beta receptor 2): ISO PMID:14988818
- Tle5: ISO PMID:33754069
- Tnfaip3: ISO PMID:24099634; ISO PMID:27991929 | treatment, ISO PMID:27991929
- Tnfrsf10b: disease progression, IEP PMID:20428773
- Tnxb (tenascin XB): ISO from ClinVar
- Tp53: ISO from ClinVar PMID:10629033
- Ubr5: exacerbates, ISO PMID:29441938
- Vegfa: IEP PMID:21268133
- Wnt5a: treatment, IEP PMID:28032729

Shown not to apply (2):
- Il10 : no association, ISO PMID:27468578
- Msh2 : no association, ISO PMID:29715107

Identifier: DOID:219
Synonyms: cancer of colon; cancer of the colon; Colon Cancers; colonic cancer; colonic cancers; malignant tumor of colon
Parent terms: is a Colonic Neoplasms; is a colorectal cancer
Child terms with annotated genes: descending colon cancer (1); sigmoid colon cancer (1); colon carcinoma (3132); ascending colon cancer (3)
